# ribonuclease III activity

Organism: Xenopus tropicalis
Source: Gene Ontology annotations
Aspect: molecular function
Evidence codes: IBA biological aspect of ancestor; IEA electronic annotation

Catalysis of the endonucleolytic cleavage of RNA with 5'-phosphomonoesters and 3'-OH termini; makes two staggered cuts in both strands of dsRNA, leaving a 3' overhang of 2 nt.

Genes annotated directly (3):
- dicer1 (dicer 1, ribonuclease III): enables, IEA; IBA
- drosha (drosha ribonuclease type III): enables, IEA; IBA
- mrpl44 (mitochondrial ribosomal protein L44): enables, IEA

Identifier: GO:0004525
Parent terms: is a RNA endonuclease activity producing 5'-phosphomonoesters, hydrolytic mechanism; is a double-stranded RNA-specific ribonuclease activity
